T cell selection
Bos taurus, Gene Ontology annotations

The process in which T cells that express T cell receptors that are restricted by self MHC protein complexes and tolerant to self antigens are selected for further maturation.

Identifier: GO:0045058
Synonyms: T lymphocyte selection; T-cell selection; T-lymphocyte selection
Parent terms: is a immune system process; part of T cell differentiation
Child terms with annotated genes: beta selection (1); positive T cell selection (14); negative T cell selection (4); thymic T cell selection (7); extrathymic T cell selection (1)
Aspect: biological process
Evidence codes: IEA electronic annotation

Genes annotated directly (1):
- CD4 (CD4 molecule): involved in, IEA

Further genes annotated to more specific terms (18):
- RHOA (ras homolog family member A)
- GLI3 (GLI family zinc finger 3)
- TBX21 (T-box transcription factor 21)
- CD3E (CD3 epsilon subunit of T-cell receptor complex)
- LOC504295 (butyrophilin-like protein 1-like)
- AIRE (autoimmune regulator)
- IRF4 (interferon regulatory factor 4)
- CD3G (CD3 gamma subunit of T-cell receptor complex)
- IL6 (interleukin 6)
- CD3D (CD3 delta subunit of T-cell receptor complex)
- MTOR (mechanistic target of rapamycin kinase)
- CTSV (cathepsin V)
- BATF (basic leucine zipper ATF-like transcription factor)
- STAT3 (signal transducer and activator of transcription 3)
- THEMIS (thymocyte selection associated)
- SHH (sonic hedgehog signaling molecule)
- ZAP70 (zeta chain of T cell receptor associated protein kinase 70)
- LY9 (lymphocyte antigen 9)
